Compound: TANNIC ACID
Species: Homo sapiens
Database: Probes & Drugs

Targets (31):
- AKR1B1 (aldo-keto reductase family 1 member B): biochemical pActivity 6.46
- ALOX15 (arachidonate 15-lipoxygenase): biochemical pActivity 6.57
- AMPC: biochemical pActivity 6.15
- ANO1 (anoctamin 1): inhibitor
- CA1 (carbonic anhydrase 1): biochemical pActivity 4.12
- CA2 (carbonic anhydrase 2): biochemical pActivity 4.48
- CA6 (carbonic anhydrase 6): biochemical pActivity 4.75
- CYP1A2 (cytochrome P450 family 1 subfamily A member 2): cellular pActivity 6.04
- CYP2C9 (cytochrome P450 family 2 subfamily C member 9): cellular pActivity 5.34
- FYN (FYN proto-oncogene, Src family tyrosine kinase): cellular pActivity 7.66
- GDI1 (GDP dissociation inhibitor 1): biochemical pActivity 5.08
- GROL: biochemical pActivity 6.03
- GROS: biochemical pActivity 6.03
- HMGCR (3-hydroxy-3-methylglutaryl-CoA reductase): biochemical pActivity 5.5
- HSPD1 (heat shock protein family D (Hsp60) member 1): biochemical pActivity 5.42
- HSPE1 (heat shock protein family E (Hsp10) member 1): biochemical pActivity 5.42
- L3MBTL1 (L3MBTL histone methyl-lysine binding protein 1): biochemical pActivity 7.0
- LCK (LCK proto-oncogene, Src family tyrosine kinase): cellular pActivity 7.1
- LTC4S (leukotriene C4 synthase): biochemical pActivity 5.57
- MAPK1 (mitogen-activated protein kinase 1): biochemical pActivity 6.73
- MAPK14 (mitogen-activated protein kinase 14): biochemical pActivity 6.43
- MAPK3 (mitogen-activated protein kinase 3): biochemical pActivity 5.39
- PDE5A (phosphodiesterase 5A): cellular pActivity 5.33
- REP: biochemical pActivity 5.56
- SLCO1B1 (solute carrier organic anion transporter family member 1B1): cellular pActivity 5.71
- SLCO1B3 (solute carrier organic anion transporter family member 1B3): cellular pActivity 5.44
- TBXAS1 (thromboxane A synthase 1): cellular pActivity 6.49
- TGR: biochemical pActivity 4.35
- TMPRSS2 (transmembrane serine protease 2): biochemical pActivity 5.64
- TST (thiosulfate sulfurtransferase): biochemical pActivity 4.41
- USP2 (ubiquitin specific peptidase 2): biochemical pActivity 5.3
